Kv2.1-IN-1
Homo sapiens, Probes & Drugs

Targets (4):
- KCNA5 (potassium voltage-gated channel subfamily A member 5): biochemical pActivity 5.04
- KCNB1 (potassium voltage-gated channel subfamily B member 1): cellular pActivity 7.16
- KCNH2 (potassium voltage-gated channel subfamily H member 2): biochemical pActivity 4.52
- KCNK2 (potassium two pore domain channel subfamily K member 2): biochemical pActivity 5.0
